Aspergillus aculeatus ATCC 16872: curated Gene Ontology annotations
Source: UniProt-GOA
Evidence codes: EXP inferred from experiment; ISS sequence or structural similarity

cytoplasm (cellular component, GO:0005737)
- aneH (Proline iminopeptidase aneH): located in, ISS

endoplasmic reticulum membrane (cellular component, GO:0005789)
- acuD (Cytochrome P450 monooxygenase acuD): located in, ISS
- acuC (Cytochrome P450 monooxygenase acuC): located in, ISS

6-methylsalicylic acid synthase activity (molecular function, GO:0050641)
- acuA (6-methylsalicylic acid synthase acuA): enables, EXP PMID:26374386
